# resistance to nigericin

Organism: Schizosaccharomyces pombe
Source: PomBase single-locus phenotype annotations

An increased chemical resistance phenotype observed in the vegetative growth phase of the life cycle in which cells grow in the presence of a higher concentration of nigericin than normal.

Genes whose perturbation gives this phenotype (1):
- mdm31 (protein Mdm31): mdm31delta (deletion, cell growth assay) PMID:25483891

Identifier: FYPO:0004945
Synonyms: resistance to nigericin during vegetative growth; resistant to nigericin
Parent terms: is a increased resistance to chemical during vegetative growth
